# NCIH2030

Organism: Homo sapiens
Source: Harmonizome dataset DepMap CRISPR Gene Dependency
Set type: cell line
Association: gene-cell line associations by sensitivity of cell line to gene knockdown
Measurement: relative cell proliferation

Lung Adenocarcinoma cell line (Cancer Dependency Map)

Genes (366):
CEP295NL, LANCL1, ACADL, CASP10, ENGASE, TLDC2, EFNA1, CCL16, ASB11, SLCO4A1, SLC38A10, RPH3A, OXLD1, FOXN1, GPR68, ITLN2, FAIM2, CD5L, MYL1, BPI, ATP2C2, TMEM132E, BAIAP2, NKX2-5, PROKR1,
SLC24A4, PHYH, OR6T1, CLEC1A, LRRC30, SLC7A8, WFDC8, SP3, ATRN, VLDLR, SMLR1, DHX58, LYRM9, CERT1, MMP28, DMP1, CHRNA4, ASPSCR1, KCNG4, IMPDH1, SSR4, NLRC4, BEND5, PROSER2, NAGLU,
MAP7D2, ROBO4, PPEF1, ERP44, ADGRF3, CSNK1G1, RNF213, ZMYND15, SLFN12, RORC, ARHGAP4, C19orf12, SLFN13, GJA8, PMEPA1, DSCAM, HDAC6, STYK1, PROSER1, HDGF, TEPSIN, KLHL25, FSCN2, GAS2L2, PRAP1,
DPPA2, EXOC3L4, C6orf118, ZSCAN31, RBFOX3, PANK3, KIR2DL1, ITGB7, DRC5, LMF2, ARHGEF28, DMRTA2, PGBDF, MAGEC3, STAT6, CACNB1, KLHL36, HK3, ATP1B2, DLG5, BBS9, CKB, NCF4, SULF1, TMEM165,
TBC1D2B, SLC25A10, TNFRSF4, BCO1, TMEM190, NGF, CT47B1, TBC1D10A, DPEP1, OR52E4, SLC2A12, PHF21B, TAGLN3, SLC5A12, UVRAG, GZF1, CCNJL, HEATR4, MCRIP1, LPAR1, SLC35F1, UBL7, ALG5, SEMA6C, TBC1D16,
LASP1, UNC45B, SMAD6, MAFG, SFMBT2, ALDH1A3, ZNF213, DENND4A, FBXO34, ZNF317, WFDC1, COTL1, LYZL4, ORMDL3, FNDC5, CAPN2, MCEMP1, GPRC6A, CTLA4, SAGE1, TAL2, CCDC85C, TSPAN33, BEND2, IGSF9,
KIR3DL2, CIMAP1C, IL38, CFAP126, DMKN, WNT8A, YBX3, KCNE1, CYP2F1, STMND1, CCL1, SRPK3, NEBL, OR52N5, MARK3, MAGEA4, TRIT1, UHRF2, VWA5A, CASQ1, TRAPPC10, NPB, PLTP, PIWIL4, CMKLR1,
SPEM2, PRB2, AMOTL1, KRT78, SPACA3, GPAT2, OR52N4, FADD, LMTK1, KCNK13, LTA, CXCL14, TTC24, TLR9, ARL5C, APCS, TMEM234, ENHO, AQP10, MAP3K19, SMARCA2, EML6, MDGA1, SPANXN1, KCTD16,
DAXX, HCRT, CD40LG, SLC4A1, THRA, OR5M8, WASHC2C, DDRGK1, GABPB2, ZNF80, DYNC1LI2, TNFRSF19, TCL1A, MOV10L1, DOCK10, TECPR2, ATP4A, PXK, ABCG4, HYDIN, BSX, ZNF454, STAT5A, TLE1, GRM6,
TSSK2, MPPED1, CHLSN, GPC3, PXN, HNF1B, PACRG, KCNG2, SLC25A44, CHRNA2, COMMD5, DOCK5, GFRA3, ADNP, PIGV, CRIP3, PPME1, KRT23, IDE, SGO2, MAGEB4, SEC62, HPCAL1, NEDD9, CCDC51,
CCND3, MGRN1, CPLX1, TEAD1, ADAMTS13, AIM2, TGIF1, ZNF862, ALMS1, RXFP4, ASB14, GPR179, COG2, PIANP, CCDC24, ZNF843, GPC2, SLC44A1, ELMO2, CYTH1, ZMYM5, SAG, UNC5B, CRYGB, DEUP1,
LIN28A, BGN, LOXL4, CPNE7, ZNF683, SCML1, IHH, RGS6, CPA2, PEAK3, AGAP9, CCR7, CCS, TMEM61, NPAS4, B4GALNT2, ARMC5, PTAR1, IL11, RAB11FIP5, HSPB9, ZPBP2, GMFG, DGAT1, ZNF765,
CASK, SGMS1, FCN1, IAPP, EPHB2, PPP1R1B, SIX6, GSDMB, FBN1, DOLPP1, PTPN5, KTN1, FMO5, USP25, C3orf38, PATJ, ERICH3, RARRES2, MX1, OR1N2, SFRP5, TMEM273, ZNF114, ACOX2, HOXC6,
TNFRSF1B, HBD, GSDMA, TMSB10, THEM5, GJB7, PIGM, CCDC137, CUBN, TAT, FOXQ1, DPF3, KRTAP10-11, RASSF8, SMKR1, COX4I2, ALOX5, YY2, DOK3, USH2A, GNG4, KCNE2, GPX7, DYNLRB2, ACSL3,
TRABD2B, ADPRHL1, LYSMD1, HOXA3, ATG16L1, NBL1, GAREM2, ITGB6, FEV, SMS, ZBTB7C, EXOC7, VCL, LZTFL1, UAP1, EFEMP1

Link: https://depmap.org/portal/cell_line/ACH-000521
